Organism: Danio rerio
Source: FishEnrichr library Phenotype GeneRIF Predicted zscore
Set type: genes predicted for the term from their co-expression with genes already linked to it

Genes (80):
- agt (angiotensinogen)
- ak2 (adenylate kinase 2)
- aldh8a1 (aldehyde dehydrogenase 8 family, member A1)
- anxa4 (annexin A4)
- apoc1 (apolipoprotein C1)
- aqp8a.1 (aquaporin 8a, tandem duplicate 1)
- ar (androgen receptor)
- cat (catalase)
- cd2ap (CD2 associated protein)
- cdo1 (cysteine dioxygenase, type I)
- cldn15lb (claudin 15-like b)
- cldnb (claudin b)
- cldne (claudin e)
- cobl (cordon-bleu WH2 repeat protein)
- csad (cysteine sulfinic acid decarboxylase)
- cxadr (CXADR cell adhesion molecule)
- cyp3a65 (cytochrome P450, family 3, subfamily A, polypeptide 65)
- dhrs9 (dehydrogenase/reductase 9)
- dio1 (iodothyronine deiodinase 1)
- eepd1 (endonuclease/exonuclease/phosphatase family domain containing 1)
- enc3 (ectodermal-neural cortex 3)
- erbb3b (erb-b2 receptor tyrosine kinase 3b)
- erp44 (endoplasmic reticulum protein 44)
- esr2a (estrogen receptor 2a)
- esr2b (estrogen receptor 2b)
- f10 (coagulation factor X)
- fabp1b.1 (fatty acid binding protein 1b, tandem duplicate 1)
- fabp2 (fatty acid binding protein 2, intestinal)
- fdx1 (ferredoxin 1)
- fn1b (fibronectin 1b)
- foxa2 (forkhead box A2)
- foxa3 (forkhead box A3)
- ftr82 (finTRIM family, member 82)
- furina (furin, paired basic amino acid cleaving enzyme a)
- gadd45aa (growth arrest and DNA damage inducible alpha a)
- gamt (guanidinoacetate N-methyltransferase)
- gata6 (GATA binding protein 6)
- gba2 (glucosylceramidase beta 2)
- gpx4a (glutathione peroxidase 4a)
- grhl3 (grainyhead like transcription factor 3)
- hnf1ba (HNF1 homeobox Ba)
- hsd17b4 (hydroxysteroid 17-beta dehydrogenase 4)
- igf1 (insulin like growth factor 1)
- igf2b (insulin like growth factor 2b)
- ihha (Indian hedgehog signaling molecule a)
- jupa (junction plakoglobin a)
- kdr (kinase insert domain receptor (a type III receptor tyrosine kinase))
- krt8 (keratin 8)
- leg1.1 (liver-enriched gene 1, tandem duplicate 1)
- leg1.2 (liver-enriched gene 1, tandem duplicate 2)
- met (MET proto-oncogene, receptor tyrosine kinase)
- mttp (microsomal triglyceride transfer protein)
- myo1b (myosin IB)
- myo1cb (myosin Ic, paralog b)
- myo5b (myosin VB)
- nherf1a (NHERF family PDZ scaffold protein 1a)
- optn (optineurin)
- osbpl2b (oxysterol binding protein-like 2b)
- p2rx4a (purinergic receptor P2X, ligand-gated ion channel, 4a)
- pllp (plasmolipin)
- plxnb2a.1 (plexin b2a, tandem duplicate 1)
- rbp4 (retinol binding protein 4, plasma)
- rdh1 (retinol dehydrogenase 1)
- rhoua (ras homolog family member Ua)
- sdc2 (syndecan 2)
- sec24d (SEC24 homolog D, COPII coat complex component)
- shbg (sex hormone-binding globulin)
- slc26a2 (solute carrier family 26 member 2)
- slc2a2 (solute carrier family 2 member 2)
- slc31a1 (solute carrier family 31 member 1)
- slc34a2a (solute carrier family 34 member 2a)
- slco1d1 (solute carrier organic anion transporter family, member 1D1)
- sod1 (superoxide dismutase 1, soluble)
- st3gal7 (ST3 beta-galactoside alpha-2,3-sialyltransferase 7)
- tjp3 (tight junction protein 3)
- tm4sf4 (transmembrane 4 L six family member 4)
- tm4sf5 (transmembrane 4 L six family member 5)
- tmprss4a (transmembrane serine protease 4a)
- trpv4 (transient receptor potential cation channel, subfamily V, member 4)
- ttpa (tocopherol (alpha) transfer protein)

Gene list: swim bladder formation
